cd56bright
Homo sapiens, Harmonizome dataset GeneRIF Biological Term Annotations

Set type: biological term
Association: gene-biological term associations from literature-supported statements describing functions of genes
Measurement: association by literature curation

Genes (16):
ITGA4 CD4 INPP5D PRL CCR7 NCAM1 KLRD1 IL7 IFNB1 TNFSF10 TAP1 FCGR3A ITGAL GZMK GATA2 KLRK1
